Organism: Homo sapiens
Source: Harmonizome dataset Sanger Dependency Map Cancer Cell Line Proteomics
Set type: cell line
Association: gene-cell line associations by differential expression of genes across cell lines
Measurement: protein expression by mass spectrometry

Higher abundance (97):
- POF1B (POF1B actin binding protein)
- PCCB (propionyl-CoA carboxylase subunit beta)
- NDUFA2 (NADH:ubiquinone oxidoreductase subunit A2)
- ACSS2 (acyl-CoA synthetase short chain family member 2)
- COX5B (cytochrome c oxidase subunit 5B)
- ACADS (acyl-CoA dehydrogenase short chain)
- MRRF (mitochondrial ribosome recycling factor)
- COX4I1 (cytochrome c oxidase subunit 4I1)
- RNASET2 (ribonuclease T2)
- ALDH1B1 (aldehyde dehydrogenase 1 family member B1)
- GGCT (gamma-glutamylcyclotransferase)
- COQ7 (coenzyme Q7, hydroxylase)
- GALK2 (galactokinase 2)
- COX6B1 (cytochrome c oxidase subunit 6B1)
- ARPC5L (actin related protein 2/3 complex subunit 5 like)
- ATP1A3 (ATPase Na+/K+ transporting subunit alpha 3)
- MAPK3 (mitogen-activated protein kinase 3)
- CST3 (cystatin C)
- ACAD10 (acyl-CoA dehydrogenase family member 10)
- PCCA (propionyl-CoA carboxylase subunit alpha)
- ASS1 (argininosuccinate synthase 1)
- CMAS (cytidine monophosphate N-acetylneuraminic acid synthetase)
- TST (thiosulfate sulfurtransferase)
- CHMP3 (charged multivesicular body protein 3)
- KGD4 (alpha-ketoglutarate dehydrogenase subunit 4)
- HDHD3 (haloacid dehalogenase like hydrolase domain containing 3)
- ECHS1 (enoyl-CoA hydratase, short chain 1)
- HIBCH (3-hydroxyisobutyryl-CoA hydrolase)
- BDH1 (3-hydroxybutyrate dehydrogenase 1)
- IQCB1 (IQ motif containing B1)
- NDUFS8 (NADH:ubiquinone oxidoreductase core subunit S8)
- RBX1 (ring-box 1)
- SIAE (sialic acid acetylesterase)
- PRR15 (proline rich 15)
- NDUFS5 (NADH:ubiquinone oxidoreductase subunit S5)
- TAF8 (TATA-box binding protein associated factor 8)
- ARFIP1 (ARF interacting protein 1)
- MLF2 (myeloid leukemia factor 2)
- PIGR (polymeric immunoglobulin receptor)
- PDCD4 (programmed cell death 4)
- MAVS (mitochondrial antiviral signaling protein)
- NT5DC2 (5'-nucleotidase domain containing 2)
- DNPEP (aspartyl aminopeptidase)
- SUCLG1 (succinate-CoA ligase GDP/ADP-forming subunit alpha)
- CHDH (choline dehydrogenase)
- DDAH1 (dimethylarginine dimethylaminohydrolase 1)
- FABP1 (fatty acid binding protein 1)
- NDUFA7 (NADH:ubiquinone oxidoreductase subunit A7)
- COX6A1 (cytochrome c oxidase subunit 6A1)
- PDHB (pyruvate dehydrogenase E1 subunit beta)
- MAP3K3 (mitogen-activated protein kinase kinase kinase 3)
- PRTFDC1 (phosphoribosyl transferase domain containing 1)
- SELENBP1 (selenium binding protein 1)
- NDUFA8 (NADH:ubiquinone oxidoreductase subunit A8)
- MRPS14 (mitochondrial ribosomal protein S14)
- NDUFS6 (NADH:ubiquinone oxidoreductase subunit S6)
- MPST (mercaptopyruvate sulfurtransferase)
- COA6 (cytochrome c oxidase assembly factor 6)
- NECTIN3 (nectin cell adhesion molecule 3)
- CHMP4B (charged multivesicular body protein 4B)
- SH3GLB2 (SH3 domain containing GRB2 like, endophilin B2)
- DST (dystonin)
- MYO1D (myosin ID)
- TRIM72 (tripartite motif containing 72)
- PRDX5 (peroxiredoxin 5)
- COX5A (cytochrome c oxidase subunit 5A)
- ALDH1A2 (aldehyde dehydrogenase 1 family member A2)
- PRKAR2A (protein kinase cAMP-dependent type II regulatory subunit alpha)
- ETFDH (electron transfer flavoprotein dehydrogenase)
- ETHE1 (ETHE1 persulfide dioxygenase)
- HSPE1 (heat shock protein family E (Hsp10) member 1)
- ARMC8 (armadillo repeat containing 8)
- MUC12 (mucin 12, cell surface associated)
- ZFHX3 (zinc finger homeobox 3)
- ASL (argininosuccinate lyase)
- KLC4 (kinesin light chain 4)
- CYCS (cytochrome c, somatic)
- REEP4 (receptor accessory protein 4)
- NDUFAB1 (NADH:ubiquinone oxidoreductase subunit AB1)
- MINK1 (misshapen like kinase 1)
- CES2 (carboxylesterase 2)
- AUH (AU RNA binding methylglutaconyl-CoA hydratase)
- ACSL5 (acyl-CoA synthetase long chain family member 5)
- DHRS11 (dehydrogenase/reductase 11)
- FAHD1 (FAH domain containing oxaloacetate decarboxylase 1)
- ECHDC2 (enoyl-CoA hydratase domain containing 2)
- FAM3D (FAM3 metabolism regulating signaling molecule D)
- UCHL3 (ubiquitin C-terminal hydrolase L3)
- COQ9 (coenzyme Q9)
- LSM5 (LSM5 homolog, U6 small nuclear RNA and mRNA degradation associated)
- CNPY2 (canopy FGF signaling regulator 2)
- MCEE (methylmalonyl-CoA epimerase)
- GMDS (GDP-mannose 4,6-dehydratase)
- SUCLA2 (succinate-CoA ligase ADP-forming subunit beta)
- DBI (diazepam binding inhibitor, acyl-CoA binding protein)
- SUCLG2 (succinate-CoA ligase GDP-forming subunit beta)
- CMPK1 (cytidine/uridine monophosphate kinase 1)

Lower abundance (98):
- CYB5R3 (cytochrome b5 reductase 3)
- DDX5 (DEAD-box helicase 5)
- NUP160 (nucleoporin 160)
- H2AC3P (H2A clustered histone 3, pseudogene)
- PAAF1 (proteasomal ATPase associated factor 1)
- PLCD1 (phospholipase C delta 1)
- GTF2E2 (general transcription factor IIE subunit 2)
- KDM1B (lysine demethylase 1B)
- TOP3A (DNA topoisomerase III alpha)
- ILF3 (interleukin enhancer binding factor 3)
- CAMKK2 (calcium/calmodulin dependent protein kinase kinase 2)
- NSA2 (NSA2 ribosome biogenesis factor)
- WDR75 (WD repeat domain 75)
- DMAP1 (DNA methyltransferase 1 associated protein 1)
- NBN (nibrin)
- TP53BP2 (tumor protein p53 binding protein 2)
- EXOSC2 (exosome component 2)
- CMTM4 (CKLF like MARVEL transmembrane domain containing 4)
- SNIP1 (Smad nuclear interacting protein 1)
- SASS6 (SAS-6 centriolar assembly protein)
- MRTO4 (MRT4 homolog, ribosome maturation factor)
- FLNA (filamin A)
- SNRPD1 (small nuclear ribonucleoprotein D1 polypeptide)
- NCAPD3 (non-SMC condensin II complex subunit D3)
- AMFR (autocrine motility factor receptor)
- HERC4 (HECT and RLD domain containing E3 ubiquitin protein ligase 4)
- KDSR (3-ketodihydrosphingosine reductase)
- KPNA7 (karyopherin subunit alpha 7)
- TRA2B (transformer 2 beta homolog)
- TRPT1 (tRNA phosphotransferase 1)
- BDH2 (3-hydroxybutyrate dehydrogenase 2)
- NDC1 (NDC1 transmembrane nucleoporin)
- SVIP (small VCP interacting protein)
- CUTC (cutC copper transporter)
- LAMA5 (laminin subunit alpha 5)
- SNRNP40 (small nuclear ribonucleoprotein U5 subunit 40)
- TIMM17A (translocase of inner mitochondrial membrane 17A)
- DHX33 (DEAH-box helicase 33)
- ELAVL1 (ELAV like RNA binding protein 1)
- ITGB6 (integrin subunit beta 6)
- KPNA2 (karyopherin subunit alpha 2)
- POP1 (POP1 ribonuclease P/MRP subunit)
- PRAF2 (PRA1 domain family member 2)
- LAMA1 (laminin subunit alpha 1)
- RAB11FIP5 (RAB11 family interacting protein 5)
- CHAF1B (chromatin assembly factor 1 subunit B)
- POLA2 (DNA polymerase alpha 2, accessory subunit)
- MOB3A (MOB kinase activator 3A)
- MED14 (mediator complex subunit 14)
- ABCC5 (ATP binding cassette subfamily C member 5)
- FBXO30 (F-box protein 30)
- GRPEL2 (GrpE like 2, mitochondrial)
- TRAPPC6A (trafficking protein particle complex subunit 6A)
- CKAP2 (cytoskeleton associated protein 2)
- USE1 (unconventional SNARE in the ER 1)
- DHX15 (DEAH-box helicase 15)
- WDR12 (WD repeat domain 12)
- ABI2 (abl interactor 2)
- PELO (pelota mRNA surveillance and ribosome rescue factor)
- TOP2A (DNA topoisomerase II alpha)
- ALKBH5 (alkB homolog 5, RNA demethylase)
- CFAP20 (cilia and flagella associated protein 20)
- RCOR1 (REST corepressor 1)
- DHX36 (DEAH-box helicase 36)
- NUP37 (nucleoporin 37)
- C1D (C1D nuclear receptor corepressor)
- DMBT1 (deleted in malignant brain tumors 1)
- BPTF (bromodomain PHD finger transcription factor)
- SMCHD1 (structural maintenance of chromosomes flexible hinge domain containing 1)
- UTRN (utrophin)
- BCAR1 (BCAR1 scaffold protein, Cas family member)
- KRI1 (KRI1 homolog)
- SLC38A10 (solute carrier family 38 member 10)
- DCUN1D5 (defective in cullin neddylation 1 domain containing 5)
- CTNNBIP1 (catenin beta interacting protein 1)
- PFN2 (profilin 2)
- RFC2 (replication factor C subunit 2)
- NDE1 (nudE neurodevelopment protein 1)
- CERCAM (cerebral endothelial cell adhesion molecule)
- PAF1 (PAF1 component of Paf1/RNA polymerase II complex)
- RFC4 (replication factor C subunit 4)
- GNAI2 (G protein subunit alpha i2)
- RAI14 (retinoic acid induced 14)
- BCHE (butyrylcholinesterase)
- VKORC1 (vitamin K epoxide reductase complex subunit 1)
- KRT2 (keratin 2)
- NPC1 (NPC intracellular cholesterol transporter 1)
- OGFOD1 (2-oxoglutarate and iron dependent oxygenase domain containing 1)
- FGFRL1 (fibroblast growth factor receptor like 1)
- TCF20 (transcription factor 20)
- RFC1 (replication factor C subunit 1)
- ILF2 (interleukin enhancer binding factor 2)
- MED1 (mediator complex subunit 1)
- DHX29 (DExH-box helicase 29)
- CIRBP (cold inducible RNA binding protein)
- DDX20 (DEAD-box helicase 20)
- RRAS (RAS related)
- AGPAT1 (1-acylglycerol-3-phosphate O-acyltransferase 1)

Gene list: SNU-283
cell line derived from Colorectal Carcinoma Metastasis (Cell Model Passports, SIDM00215)
Link: https://cellmodelpassports.sanger.ac.uk/passports/SIDM00215
